Organism: Homo sapiens
Source: Harmonizome dataset DepMap CRISPR Gene Dependency
Set type: cell line
Association: gene-cell line associations by sensitivity of cell line to gene knockdown
Measurement: relative cell proliferation

Genes (1093):
ARHGAP36, FAM199X, SYNPO2, NFAM1, TMX3, ZNF614, NKAIN4, QTRT2, CAV3, SERPINA10, KANSL1L, PDPN, C10orf105, CDCP1, PRPSAP1, MSTN, AP4E1, ZNF501, AKAP7, METRN, CCDC15, CALCA, DNAAF4, IQCH, L1TD1,
MPST, ALPL, AMPD3, MACC1, EEF2K, EMP3, NME7, HTN1, GOPC, SPAG16, CRHR1, LARGE1, IL1B, REXO4, DEFB126, NRSN1, SVOPL, LRRC23, ZNF578, RAET1L, NXN, TNRC6B, ACTL7B, KBTBD12, PPFIA3,
GCC2, PPP2CB, PTPRM, SRR, PLA2G4A, LOXL2, MUC6, MAP7, ABCB10, PLEKHF2, PDGFA, CADPS2, RRAGB, CMKLR1, OR52H1, OR1J4, STAMBPL1, NFATC2, PATE1, NCAM2, SYNGR1, ZNF283, YIPF1, FAM78B, ATL1,
KRTAP1-1, EPOR, ZMAT1, IFT74, MFAP5, ERN1, LRRD1, PREP, WDR72, GUCY1A1, SLC22A6, PCDHGA8, FGD3, UBE2E3, DAOA, TTLL9, UTP14C, WDR90, MSGN1, IQCK, OR8B4, ZNF597, MAML2, TAP1, NCKAP5,
IGF2BP3, DPY19L4, PP2D1, HSD17B1, ZAR1L, RNF130, NUMBL, PCDH20, MXD4, SMARCD3, HIBADH, FMO4, CXorf66, PLCL2, KIF21A, CDH18, TBX2, NR2F6, RNF182, LRRC4B, SP140L, JMJD4, ARHGDIG, OR5V1, PHKA2,
LONRF1, ERBB4, A2M, AHR, PCDHA3, CCDC169, TEC, TEX13B, CTF1, B3GALT2, TFF3, NPNT, ZSWIM7, ODAD3, IL12B, ECHDC3, ABRA, TXNL1, SLC16A11, GABRA4, PAK5, LMBR1, RESF1, MESP2, CAPN12,
OR6C74, LRRIQ1, CRIM1, TBC1D4, LMOD2, RPS6KA3, EFCAB11, OR8U1, SH2D4A, FFAR2, RYR2, WDFY3, TMEM135, FUOM, CUTA, RSPH1, BCAP29, ERV3-1, GAREM2, TPMT, ENKD1, PDHA2, HSDL1, TPM1, RARB,
THOP1, MAOA, EIF4EBP3, ECE1, SLC15A1, PODXL, HOXD9, BTN3A1, OR1M1, GLI3, PMCH, IDO1, TMEM268, CFAP65, GRHPR, ASGR1, VSTM2B, RNASET2, AMMECR1L, TOMM5, MORN5, ZIM2, TRPC4, MYLK4, FCN3,
KRTAP12-3, CTNND2, VPS13B, L3HYPDH, NRM, ZNF182, LDLRAD2, MMP17, LYST, ACMSD, FOXC1, LMTK2, NSUN6, LRCH3, ZNF512, EEA1, GFRA1, ABHD2, DLG4, CNTN6, OCLN, EIF4A2, PRKD2, MOV10L1, RSPRY1,
PIWIL4, ERCC6L2, DUSP4, RETREG3, NHSL1, NSMAF, TMEM45B, GPR143, NPW, GPRC6A, DIO2, ARHGEF11, NRSN2, SIGMAR1, ERICH1, ANKK1, ANKRD39, SLF2, ZNF202, CBX2, THUMPD2, LYG2, LEFTY2, C16orf90, LAMP5,
CPNE3, FEZF2, ITM2A, PTPN18, ACSF3, CRACR2A, RRAS, MARF1, PRRG1, TRIM6, NPFFR1, BTRC, OSTM1, RASSF6, IRX3, ZBED11, NTM, CYP2B6, MFNG, PRODH2, DSC1, NAGLU, ZRANB3, ZNF770, RSPO3,
CDCA4, NEDD4, LDHAL6B, SSUH2, POFUT3, DEFB113, RSPO4, SLC41A3, EPHX3, SYNJ2, HELZ, GPR137B, GDF10, KIF1C, ZNF205, COQ9, ADAM28, CAST, PHYKPL, CNDP2, CLEC11A, MITF, CALM3, SH2B1, PTGR2,
LPP, LRPAP1, C1orf226, MAPRE2, CAMKMT, F9, MXI1, CHD9, CSKMT, WASHC5, FYCO1, PCDHGC3, APOA5, HOXC11, LEPR, MSI2, SCN4A, ARHGEF39, GPX5, INSYN2A, NPBWR2, RFPL1, ZMYND19, SLC25A52, CPT1C,
API5, OR2AT4, OPN1LW, NR1H4, FOS, APEX1, RAB23, TPD52L2, ULBP3, HIGD1B, CADM1, RNF223, ADGRG4, PKD2L1, TNFRSF6B, FCRLB, LGALS16, SPATA21, PAX3, LYPD1, FREM3, VRK3, GRM7, DNAAF19, SIGLEC7,
RBM43, CD55, CCR5, CLEC1A, EXOC3L4, CD63, IL6, SSC5D, LAMA2, VSTM4, SCAI, TFDP3, EPHA4, QRFPR, GLIPR1L1, SEC14L6, CDC42BPB, TNFRSF12A, GPR135, DBT, PDIA2, CLDN10, TPSG1, DLX5, AIP,
CACFD1, TIFA, SAR1B, OR8B3, MTDH, SLC6A11, SETX, SMARCA1, FAM110C, SAPCD2, BNIP3, SUMF1, KNCN, DSG3, SLC6A15, KRTCAP3, HOXC10, PBOV1, LILRB3, KLHL14, MTAP, KCNA7, TNFSF13, SLC8A1, ADI1,
TAPBP, CHRNA3, MYO18B, HLA-DPB1, AURKC, ZRANB1, ARG2, TREX1, ATG16L2, KLK8, ADAM19, VPS13A, TTC21B, FRMD7, FGF20, BRAF, IRX5, SNTG2, RPEL1, GNAT3, PTCH1, GUCY2C, TMEM86A, CLEC4F, TUBB1,
STOX1, ZCWPW1, CDCA2, PIK3CB, RD3, CLDN12, EZH1, SLC4A1AP, NOCT, PITX3, HPGD, FLRT1, FGFR3, OTC, FEM1B, TMEM134, C12orf56, OR56B4, MLANA, ANO4, BCL9, DPY19L3, NIPAL4, GPC2, MCRIP2,
KCNE5, C15orf61, IL20, ZBTB37, NEUROG2, MTTP, CLEC2D, MB, TMEM52, TOP1MT, CARD8, DEFB127, ERCC5, KCNA3, FAM204A, ZNF211, IGFL3, BORCS5, IFNL3, OR10J1, ZNF562, HOXD10, NDUFA7, TP53AIP1, TEX19,
TIAM1, PABPN1L, KIF17, ZIC5, TNS1, SLC39A12, KCTD12, KCND1, MUC17, THEMIS2, PDZD4, ZNF491, ASPH, ITPR3, SMKR1, ZNF624, RGS13, PRSS55, ICAM2, CCDC42, MOGAT1, SIM2, MFSD1, LMAN2L, DENND2B,
FRMD3, GOLGA4, OR52D1, TOB1, GP6, NSUN3, ALB, GTSF1, ZNF582, GNAO1, LCP2, WIF1, TRO, DGKE, NR4A2, SIX6, ZNF747, BTN3A3, SOX10, TTC28, STAC2, TICAM2, ST8SIA6, MFAP2, LRATD1,
PPEF2, PRSS58, PDZRN3, GCFC2, CRB1, VWA5A, MTARC2, FUNDC1, TNFRSF4, MAP2K7, JPH1, MARVELD3, TSPAN33, HMGA2, OR2C3, MYOCD, PPP1R15A, PGAM5, YWHAH, PHC1, BCKDHA, TAF1L, BRINP3, NTN4, BHLHA9,
CRP, DMC1, NEUROG1, DNAJB9, ZMYM2, TMBIM1, UCP1, CETP, NUFIP2, DNHD1, TBC1D32, PCDHB15, CEMIP, OR51A7, GLS2, DAZL, HEYL, EPHB1, GPC4, FBXL17, GOLGA5, FSTL5, DUSP14, YBX3, DBF4B,
OR6P1, XKRX, CCDC87, PZP, OR5B12, VIM, SLC25A13, PGRMC1, SOCS7, SLC35F2, ROPN1, CUEDC2, GRIK2, HOXD13, LONRF3, VPS13C, SLIT2, BMP8B, PVRIG, CNOT6, ACD, C1orf146, ACY1, ANGPTL6, EDEM1,
VASP, POPDC3, BHMT, NRIP3, CNIH4, OR2M4, MAP3K5, SERPINA7, NR1H3, DKK1, CHGB, TRMT13, ATP6V1G2, ADAMTS20, KRTAP16-1, GOLM2, OR8B2, SYDE2, PAIP1, ZNF93, HPF1, STK40, JRKL, ASCL5, OLFM1,
B4GALT6, DSG1, FN3KRP, TRAPPC6A, TMEM229A, ADGRF3, C8B, P3H4, LIMS2, RABL6, SERPINB6, CBY3, ABI3, NKIRAS1, CNNM3, ZNF600, CLMN, C4orf33, HERPUD2, JPH2, ABCA7, ARMH2, AMZ2, MGAT5, FGF9,
P4HA1, CSNK1G3, LRRC40, AOX1, CAPS2, CSTA, OR5M10, FGB, SDCBP2, ERI2, TCF19, LGR6, UBL3, ZNF181, SLMAP, IGSF21, YY2, TPM4, C1QTNF8, ZNF780A, ARHGEF33, ZNF106, ADAMTS5, SELE, TEX26,
BPNT1, ENDOD1, HNRNPA0, SETD7, ZNF726, TATDN2, GLRA3, OR8D1, LRRC27, C1QC, LANCL1, TMTC2, FANCF, FAM20A, SLN, GGA3, GON7, XKR7, TREM1, C1orf174, LIG4, UTF1, LRRC10B, FAM219B, ALDH1L2,
TREML2, C6orf62, FDX1, SLCO5A1, SRSF9, ZNF557, ZC3HAV1, HOXB7, ZNF79, XPC, OR51E1, COX6A2, TYW3, LRRC57, SEL1L2, GPR101, TAS2R14, TBATA, CFAP57, CCR3, PDGFD, TACC2, DFFA, HTR1A, OR8K5,
ZNF891, CHD1L, SP8, TAS2R50, FAM216A, MAB21L3, AQP11, SIGLEC6, ATP10D, RAX, IL22, MESP1, PTPRT, PRPS1L1, MAPK3, CCR2, LGALS12, MAPK1, GRIPAP1, CLPTM1, LYSMD4, SLC6A13, ACADL, CREBL2, GPRIN1,
C21orf140, PLEKHD1, TMEM202, GSX1, COQ8A, LRRIQ3, SLC39A3, ATP13A3, CGNL1, ZNF19, H4C4, WNT8A, CYP3A4, LRRC8E, OAZ1, OMG, GRPEL2, TMPO, EMC8, TSNAX, RTN4, EEF1AKMT3, IFNA1, LMO7, SLC4A1,
APH1A, MAN2B2, XCR1, TNNI3K, PPP1R16A, CDC42EP3, BMP2, CPNE9, R3HCC1L, SPRY4, MID2, SPRYD7, GUF1, CDH19, GPATCH2, DNASE1L1, DMAC1, OCIAD2, ARL6IP5, TMEM151B, ZNF264, IGSF6, EMSY, SPATA6L, ATP6V1E2,
YBX2, STUM, TASOR2, TET1, DLK1, ZEB2, OR52A5, PSG5, L3MBTL3, MTNR1A, MYL9, PPP2R5A, FIBIN, CTBS, PFN4, TSPYL6, PKN1, FHIP1B, CRELD1, DUSP22, H3C7, ZNF667, SPNS2, CYP27B1, PLPP4,
UQCC2, VWA3B, AK8, GJC1, H1-3, PYGL, TMPRSS11A, CASP4, TAFA1, CAMK1, TRIM45, OR13C9, ZIM3, OTOS, KRT6A, KLRG2, CCDC171, SELENOW, TAS2R60, CCNI2, ABCB6, SLC37A3, SLC9B2, RNF220, ZC3H12A,
CLK2, SENP5, CTXN3, PCDHB2, TLE2, ACRV1, UBE2Z, TMEM230, STIMATE, FAR2, SYNE1, ADNP, AP1M2, CLCN2, TGFBRAP1, TIMMDC1, PPP1R3D, CYP2J2, BAX, TNFRSF10A, XG, KCNT2, ZNF233, STK31, CPNE2,
RAB33A, HMHB1, RALBP1, CD3D, AURKAIP1, MIMS1, MMP24, ZNF208, OR14I1, HECTD1, CNKSR2, OR12D3, PRDX2, SCX, OR2B6, RNF39, LEP, GCNA, MOBP, NACAD, GCNT4, SIT1, ZMYND10, ZNF592, GSTT2B,
SH3GL3, IZUMO3, TMCC2, MLIP, SLC30A10, TADA1, DLL4, PRKCB, ULBP1, RETREG2, MB21D2, RUBCN, NPB, MKRN1, NAF1, VAPB, TAS2R39, CEP290, DHRS12, POSTN, WNT6, RNF208, AKAP6, IFT57, ZMYND8,
CCL23, C8orf33, DMRT3, ACBD3, OFD1, HS6ST3, SELENOM, ARFIP2, FBXO28, CPT1A, CHRNA5, PRR14L, MVB12A, ARHGAP44, MEP1B, ACOD1, CES2, SARDH, VPS37C, GP2, C9, OR52N4, SULT1C3, NDUFB11, H3C10,
SDF2L1, WIPF2, TGFB2, ZNF165, ZMIZ1, MGP, SIGLEC5, DNAJC5, RCVRN, CD302, HRC, STAT2, NANOGNB, ENSA, CCDC70, OR4D11, CST4, RNF125, CYP4F2, OGN, CLDN18, TWF2, ETNK2, SYCP2, BRCA1,
ATG4D, MKI67, SLC26A4, MANF, PARP14, DERL2, POMGNT2, KLHDC1, SYT6, SAYSD1, LRRC75A, SLC16A6, OCEL1, ARMC8, ELFN2, BBC3, MRPS30, DNAH2, APOBR, MS4A5, PIMREG, MXRA5, SPOCK1, SOCS6, ADGRE2,
AHI1, HPGDS, EIF1B, SLC5A12, TMEM254, MFAP3L, GRHL3, RALGPS1, RAD9B, PIK3C2G, TCN1, ARHGEF5, MYOD1, MLXIPL, IGFBP3, CEP55, ZNF677, SPINK9, TOR2A, ATF6B, PNPO, FYB2, GLCCI1, ST8SIA5, MT1F,
MAP3K1, GALNT12, TRIM46, ZNF229, SFXN5, FCMR, LY96, FES, BTN1A1, SLC5A10, CFAP44, TBX1, NFE2L3, COL4A2, TNNI3, PDLIM2, IGLL1, ZNF415, ULBP2, HOOK1, CSRNP3, CAPSL, ZNF620, GPR132, LELP1,
NPM3, ITGA11, PNKD, SEPTIN9, ZNF517, SLC35A3, BAG4, HMOX1, KISS1R, CNTD1, CFAP69, UQCC4, ABHD6, KLF3, LRRC1, MMP14, VTI1B, UBL4B, POGLUT2, RCN2, PITHD1, CHN2, L3MBTL2, ZNF473, FOXO3B,
CAPRIN2, MOCS2, MEGF9, ZNF813, PARP15, KCNMB2, GLT8D2, SMCO4, MAP1S, MTMR12, COL5A2, GCHFR, DAG1, DHRS7, OLR1, THEMIS, NHLRC3, SLCO1A2

Set: WM115
Link: https://depmap.org/portal/cell_line/ACH-000304
